Phenotype: embryonic-extraembryonic boundary constriction
Species: Mus musculus
Database: Mouse Genome Informatics, Mammalian Phenotype annotations of single-gene genotypes
Description: an invagination or pinching in the visceral endoderm that is centered at the boundary between embryonic and extra-embryonic regions of the developing embryo, often resulting in physical separation of embryonic and extraembryonic ectoderm
Identifier: MP:0012135
Parent terms: is a abnormal embryonic-extraembryonic boundary morphology

Genes whose perturbation gives this phenotype (15):
- Yap1 (yes-associated protein 1): Yap1<tm1Smil>/Yap1<tm1Smil> PMID:16354681
- Plpp3 (phospholipid phosphatase 3): Plpp3<tm1Stw>/Plpp3<tm1Stw> PMID:12925589
- Lhx1 (LIM homeobox protein 1): Lhx1<tm1Bhr>/Lhx1<tm1Bhr> PMID:7700351; Lhx1<tm3.1Bhr>/Lhx1<tm3.1Bhr> PMID:10862151
- Otx2 (orthodenticle homeobox 2): Otx2<tm1Sla>/Otx2<tm1Sla> PMID:8565836; Otx2<tm1.2Tlam>/Otx2<tm1.2Tlam> PMID:16845372
- Htt (huntingtin): Htt<tm1Mem>/Htt<tm1Mem> PMID:7618107
- Foxa2 (forkhead box A2): Foxa2<tm1Jrt>/Foxa2<tm1Jrt> PMID:8069909
- Tln1 (talin 1): Tln1<tm1Crit>/Tln1<tm1Crit> PMID:11084655
- Nodal (nodal growth differentiation factor): Nodal<tm1Mku>/Nodal<tm1.1Mku> PMID:11311163; Nodal<tm1Rob>/Nodal<tm2Rob> PMID:12091315
- Ldb1 (LIM domain binding 1): Ldb1<tm1Lmgd>/Ldb1<tm1Lmgd> PMID:12490556
- Foxh1 (forkhead box H1): Foxh1<tm1Jlw>/Foxh1<tm1Jlw> PMID:11358869
- Rac1 (Rac family small GTPase 1): Rac1<tm2Tyb>/Rac1<tm2Tyb> PMID:20689803
- Gdf3 (growth differentiation factor 3): Gdf3<tm1Mms>/Gdf3<tm1Mms> PMID:16368929
- Apc (APC, WNT signaling pathway regulator): Apc<tm3Mmt>/Apc<tm3Mmt> PMID:12645927
- Hira (histone cell cycle regulator): Hira<tm1Pjs>/Hira<tm1Pjs> PMID:11884616
- Strip1 (striatin interacting protein 1): Strip1<cin>/Strip1<cin> PMID:29203676; Strip1<cin>/Strip1<tm1a(KOMP)Wtsi> PMID:29203676
